Organism: Homo sapiens
Source: Harmonizome dataset Pathway Commons Protein-Protein Interactions
Set type: interacting protein
Association: protein-protein associations from low-throughput or high-throughput protein-protein interaction data
Measurement: association by data aggregation

Genes (55):
IL4R, MLH3, MYC, LMNA, KIF25, NLRX1, RIN3, NAV2, PTPN14, UBC, ROBO2, SPEG, AMOTL2, IQCE, MICALL2, SPATA31E1, KNDC1, DOCK7, CSPP1, IK, ERBIN, ASPM, MIPEP, LMO7, TUBA4A,
NRXN3, HNF1A, HSPA8, ATAD3B, IKZF2, CNMD, FABP3, CAVIN3, MAX, RCOR3, PDZD2, BTN1A1, UBA52, CAVIN1, TUT4, SEC31B, XYLT1, TTN, PABIR2, LRPPRC, MFGE8, XPO1, SCO2, PLIN2, RAB11FIP5,
CEP170, HNF4A, ARSB, RIMS2, SDK1

Set: XDH
xanthine dehydrogenase. Xanthine dehydrogenase belongs to the group of molybdenum-containing hydroxylases involved in the oxidative metabolism of purines. The encoded protein has been identified as a moonlighting protein based on its ability to perform mechanistically distinct functions. Xanthine dehydrogenase can be converted to xanthine oxidase by reversible sulfhydryl oxidation or by irreversible proteolytic modification. Defects in xanthine dehydrogenase cause xanthinuria, may contribute to adult respiratory stress syndrome, and may potentiate influenza infection through an oxygen metabolite-dependent mechanism. [provided by RefSeq, Jan 2014] (NCBI Entrez Gene Database, 7498)
Link: http://www.ncbi.nlm.nih.gov/gene/7498
